Transcription factor: Nfe2l1 (nuclear factor, erythroid derived 2,-like 1)
Species: Mus musculus
Database: UniBind robust binding sites
Method: ChIP-seq peaks with a well-placed motif match, within 1000 bases of a transcription start site; from most of the collection's experiments

Genes with a site, most supported first (627):
Atp6v1h, Mir6341, Ly96, Gm5266, Aox1, Mpp4, Als2, ENSMUSG00000083355, Abcb6, Ptprn, ENSMUSG00000065055, Psmd1, Gm28199, Or6b2b, Rnu4atac, ENSMUSG00000107722, Gm8321, Ubxn4, Gm37368, Ppp1r12b, Zbtb37, Gas5, Gm26224, Gm22357, Gm22489,
Gm50452, Snord78, Gm23212, Mir199a-2, Dnm3os, Creg1, Gm7299, Ifi204, Fh1, Cox20, ENSMUSG00000086350, Lin9, Gm37177, Capn2, Gm37800, Spata45, Gm10516, Gm37055, A330023F24Rik, Gm16897, Fbxo30, Txlnb, Gm20655, Nt5dc1, ENSMUSG00000097742,
ENSMUSG00000111293, Hsf2, 4930467K11Rik, Ranbp2, Psap, Ppa1, 4930543I11Rik, ENSMUSG00000052426, Zwint, ENSMUSG00000099247, Atp5f1d, Midn, Timm13, ENSMUSG00000083808, Txnrd1, Gm38560, Ttc41, Slc17a8, Bltp3b, Gm47480, Tbk1, Xpot, Gm48878, Dctn2, ENSMUSG00000086499,
Ptges3, Ewsr1, Rhbdd3, Pold2, ENSMUSG00000085803, Gm12055, Zrsr1, Gm12092, Rtn4, Sptbn1, Gm8098, Acyp2, Gm12153, Sqstm1, Canx, ENSMUSG00000093006, 9530068E07Rik, Hspa4, Mir7671, ENSMUSG00000082380, Slc22a4, Atox1, G3bp1, Trim11, 2310058D17Rik,
ENSMUSG00000108457, Ubb, ENSMUSG00000087120, Pmp22, Adprm, Sco1, Kcnab3os, Fxr2, Gm12309, Plscr3, Pafah1b1, Mir22, Psmd11, Rnft1, Cltc, Psmd3, ENSMUSG00000085955, Coasy, Nmt1, Ddx42, Ccdc47, Ftsj3, Psmc5, Psmd12, Gaa,
Nploc4, Hgs, Arl16, Mafg, Aspscr1, E2f6, Adi1, Pnpla8, Gm47096, Psma6, ENSMUSG00000113302, Psma3, ENSMUSG00000066457, Gm39473, Sipa1l1, Entpd5, Acyp1, Zc2hc1c, Ahsa1, Vipas39, ENSMUSG00000106561, Gtf2a1, Gm47116, Traf3, ENSMUSG00000097081,
Klc1, Tmem179, ENSMUSG00000093765, Psma2, Mrpl32, Stard3nl, Gm42683, H3c6, BC005537, Prl6a1, Serpinb9, Serpinb9b, ENSMUSG00000114329, Snrnp48, Gcnt2, Fgd3, Gadd45g, Tspan17, Mxd3, B230219D22Rik, Ubqln1, Zfp708, Gm28557, Zfp874b, ENSMUSG00000086743,
Gm29501, Gm48876, Psmd6, Oxsm, Gm47794, Anxa7, Mir3075, Gm48004, Pbrm1, Gnl3, Ankrd28, Ghitm, Psmc6, Ddhd1, Mir5131, 4933425B07Rik, Gm49319, Fbxo34, Trdd2, Abhd4, Mir686, Nuggc, Kbtbd7, Rbm26, Dock9,
Dap, Gm49282, Gm34529, ENSMUSG00000098308, Asap1, Them6, Pycr3, Sack1h, Plec, Mroh1, Slc39a4, Gm49490, Maff, Josd1, Cbx6, Npcd, Rangap1, Tbc1d22a, Rabl2, Gm49173, Hdac7, Snora2b, Gm49437, ENSMUSG00000116506, Larp4,
ENSMUSG00000100084, Atf1, Tmt1a, Trap1, Usp7, Snx29, ENSMUSG00000089207, Ppm1f, Sdf2l1, P2rx6, Lrrc74b, Cdc45, Ufd1, Abcf3, Gm15760, Psmd2, Fetub, Atp13a4, ENSMUSG00000116793, Ubxn7, Tmem39a, Gm9968, Nsun3, Gbe1, Gm49660,
Sod1, Gm49723, Cbr3, Synj2, Dynlt1b, Dynlt1c, Map3k4, 4732491K20Rik, Psmb1, Chd1, Zfp945, Srrm2, Tedc2, Pxt1, Gm49999, Akap8l, Brd2, Gm50336, Atf6b, Mdc1, Supt3, Hsp90ab1, Ubr2, Treml4, Gm18961,
Tgif1, Gm9320, Ndc80, Mettl4-ps1, Gm50020, ENSMUSG00000117415, ENSMUSG00000117442, ENSMUSG00000117359, Usp14, Impact, Mir6360, Mocos, Ammecr1l, Hspa9, Hars1, Hars2, Rbm27, Gm4013, ENSMUSG00000086607, Gm19519, Synpo, Bvht, Gm26972, Txnl1, Nars1,
Gm50219, Ier3ip1, ENSMUSG00000117732, Ctdp1, Gm50209, 4930445N18Rik, Zfp516, Zfp407, Clcf1, ENSMUSG00000117873, Efemp2, Slc25a45, Dpf2, Gm42067, Slc3a2, Fth1, Glyat, Gm22880, Zfand5, Smarca2, ENSMUSG00000117964, ENSMUSG00000114235, Tubb4b, Tprn, Sec16a,
0610009E02Rik, Snhg7os, Surf6, Ddx31, Gtf3c4, Med27, Zer1, Crat, Ptpa, Ak1, ENSMUSG00000085087, Gm13537, B3galt9, Psmb7, Gm13481, Stam2, Psmd14, Metap1d, Nfe2l2, E030042O20Rik, Tfpi, ENSMUSG00000081073, Or4c52, Psmc3, Gm13778,
Commd9, Fmn1, ENSMUSG00000085448, Pdia3, Catsper2, Spata5l1, Morrbid, Gm29010, Nsfl1c, Srxn1, Rab5if, Snhg17, Lpin3, Gm16751, Oser1, ENSMUSG00000099632, Zmynd8, Ncoa3, Gm11464, Ube2v1, ENSMUSG00000092849, Adrm1, Mrps28, Cyp7b1, Gm37136,
Rpl22l1, ENSMUSG00000103827, ENSMUSG00000083388, Cetn4, Bbs12, Gm43439, ENSMUSG00000105297, Slc7a11, Gm2447, Rnf13, Pfn2, ENSMUSG00000088570, Gm37488, Gm42812, Cd1d1, Prcc, Smg5, Gm43774, Psmd4, Gm43554, Lix1l, Gm43066, Gm29560, Dennd2d, 2010016I18Rik,
Psma5, ENSMUSG00000085102, Rtca, Gclm, Gtf2b, Zranb2, ENSMUSG00000105834, ENSMUSG00000055216, ENSMUSG00000085558, Fam219a, Dnai1, Vcp, Atosb, Tesk1, Rad23b, ENSMUSG00000084404, Txn1, ENSMUSG00000073843, Plaa, Nrdc, Mast2, Prdx1, Dynlt4, Btbd19, ENSMUSG00000087307,
Stk40, Adprs, Psmb2, ENSMUSG00000087575, Maco1, Clic4, Fbxo2, ENSMUSG00000084807, Gm9768, Rpl22, Wdr46-ps, ENSMUSG00000085352, Gm43058, ENSMUSG00000106269, Chpf2, Nub1, Rheb, Gm43611, Emilin1, Cgref1, Rnf4, Sh3tc1, Gm43020, 5830416I19Rik, Gm43717,
Srd5a3, ENSMUSG00000097877, Idua, Ttc28, Bicdl1, Adam1b, ENSMUSG00000104999, 4932422M17Rik, Diablo, Gm43661, Gm32585, Ubc, Gm10382, Ran, Tmem248, Ywhag, Zscan21, Zfand2a, Pomp, Rncr4, Tmem209, Ssmem1, Lncpint, 2210408F21Rik, Akr1b1,
Stmp1, Fam180a, Snx10, Rtkn, Dysf, Sfxn5, Pcbp1, 1600020E01Rik, Gm44418, Xpc, Lsm3, ENSMUSG00000108574, Ogg1, Gm15492, Brk1, Hrh1, Tmcc1, Ccdc77, Chd4, Mir7045, Gapdh, Mrpl51, Ncapd2, Itfg2, Gm43914,
Gabarapl1, ENSMUSG00000097675, Mgst1, Aebp2, Gm44013, Gm15687, Etfrf1, ENSMUSG00000085658, ENSMUSG00000107985, Leng8, D030047H15Rik, Ppp6r1, Gm44878, Zfp418, Cadm4, Egln2, Numbl, ENSMUSG00000084974, Zfp790, Gm26920, Zfp566, Zfp146, Gm5113, Gm12758, ENSMUSG00000086526,
Gpatch1, Akt1s1, Tbc1d17, Mir707, ENSMUSG00000076036, Gm44913, ENSMUSG00000093170, Mir344b, Synm, Whamm, Gm44861, Rab30, ENSMUSG00000074024, Gab2, Lrrc32, Gm44934, Trim6, Cavin3, Gm45667, Gm23100, Psma1, 1110004F10Rik, ENSMUSG00000087621, Tnrc6a, Nupr1,
Aldoa, Zfp771, Setd1a, Bag3, Bet1l, Gm45785, Mir210, Taldo1, Cd151, Ctsd, Lsp1, Gm14376, ENSMUSG00000073778, ENSMUSG00000084783, Ubxn8, Gsr, Cenpu, Trappc11, Rex1bd, Ankle1, Bst2, Zfp617, Fam32a, Calr3, Gm45640,
Mt3, Nup93, Katnb1, Nqo1, Psmd7, Ap1g1, Mlkl, Osgin1, Casp12, Zfp426, Keap1, Herpud2, Gm29642, Septin7, Arhgap32, Or8b57, ENSMUSG00000110981, Tbcel, Rexo2, ENSMUSG00000110916, Gm25558, ENSMUSG00000099213, Psma4, AY074887, Cyp1a1,
Clk3, Loxl1, Map2k1, Atosa, Gsta4, Gsta1, Gsta13, ENSMUSG00000111423, Ibtk, ENSMUSG00000103715, 9430037G07Rik, 9330159M07Rik, Gm26611, Dzip1l, ENSMUSG00000088955, Trex1, Cdc25a, Lrrfip2, Mlh1, Epm2aip1, Gm23323, Ikbkg, Dxz4, Gm14860, Eif1ax,
Rbbp7, Pir
